Phenotype: abnormal circulating serum albumin level
Species: Mus musculus
Database: Mouse Genome Informatics, Mammalian Phenotype annotations of single-gene genotypes
Description: anomaly in the blood level of the major blood protein that is important in maintaining the colloidal osmotic pressure, fatty acid transport and transporting large organic molecules
Identifier: MP:0000199
Parent terms: is a abnormal circulating protein level
Child terms with annotated genes: increased circulating serum albumin level (95); decreased circulating serum albumin level (230)
Further genes annotated only to more specific terms: 323

Genes whose perturbation gives this phenotype (5):
- Cyld (CYLD lysine 63 deubiquitinase): Cyld<tm1Lex>/Cyld<tm1Lex> PMID:17053834
- Gas6 (growth arrest specific 6): Gas6<tm1Hiar>/Gas6<tm1Hiar> PMID:12122116
- Il10 (interleukin 10): Il10<tm1Cgn>/Il10<tm1Cgn> PMID:15362035
- Nos2 (nitric oxide synthase 2, inducible): Nos2<tm1Mrl>/Nos2<tm1Mrl> PMID:11369002
- Slco1b2 (solute carrier organic anion transporter family, member 1b2): Slco1b2<tm1Cdk>/Slco1b2<tm1Cdk> PMID:18296417
